Curated gene-disease associations, DisGeNET
Organism: Homo sapiens

Carcinoma, Large Cell: PYCARD, CYP2A6
Carcinoma, Lewis Lung: LECT2, TXNRD1
Carcinosarcoma: VIM, TGFB1, ZNF667-AS1
Cardiac Death: APOA1, BCHE
Cardiac Malformation, Cleft Lip-Palate, Microcephaly and Digital Anomalies: MEIS2
Cardiac Output, High: NPPB
Cardiac Tamponade: PLAT
Cardiac Valvular Defect, Developmental: PLD1
Cardiac defects: MEIS2
Cardiac valvular dysplasia, X-linked: FLNA
Cardiomyopathy dilated with Woolly hair and keratoderma: DSP
Cardiomyopathy, Alcoholic: AGT
Cardiomyopathy, Dilated, 1AA: ACTN2
Cardiomyopathy, Dilated, 1BB: DSG2
Cardiomyopathy, Dilated, 1CC: NEXN
Cardiomyopathy, Dilated, 1DD: RBM20
Cardiomyopathy, Dilated, 1EE: MYH6
Cardiomyopathy, Dilated, 1FF: TNNI3
Cardiomyopathy, Dilated, 1J: EYA4
Cardiomyopathy, Dilated, 1V: PSEN2
Cardiomyopathy, Dilated, 1g: TTN
Cardiomyopathy, Dilated, 1u: PSEN1
Cardiomyopathy, Dilated, 1w: VCL
Cardiomyopathy, Dilated, 1y: TPM1
Cardiomyopathy, Dilated, 1z: TNNC1
Cardiomyopathy, Familial Hypertrophic, 11: ACTC1
Cardiomyopathy, Familial Hypertrophic, 13: TNNC1
Cardiomyopathy, Familial Hypertrophic, 14: MYH6
Cardiomyopathy, Familial Hypertrophic, 2: TNNT2
Cardiopulmonary Arrest: TNF, IFNG, INS
Cardiopulmonary Exercise Test: TBX22
Cardiovirus Infections: TNF, PDE12
Carnevale syndrome: COLEC11, MASP1
Carney Complex: PRKAR1A
Carney Complex Variant: MYH8
Carney Complex, Type 1: PRKAR1A
Carney Complex, Type 2: PRKAR1A
Carnitine palmitoyl transferase 1A deficiency: CPT1A
Carnitine palmitoyl transferase 2 deficiency: CPT2
Carnitine-Acylcarnitine Translocase Deficiency: SLC25A20
